# negative regulation of amino acid metabolic process

Organism: Mus musculus
Source: Gene Ontology annotations
Aspect: biological process
Evidence codes: IMP mutant phenotype

Any process that stops, prevents, or reduces the frequency, rate or extent of the chemical reactions and pathways involving amino acid.

Genes annotated directly (1):
- Bckdk (branched chain ketoacid dehydrogenase kinase): involved in, IMP PMID:16875466

Further genes annotated to more specific terms (4):
- Atcay (ATCAY kinesin light chain interacting caytaxin)
- Atp2b4 (ATPase, Ca++ transporting, plasma membrane 4)
- Gls (glutaminase)
- Oaz1 (ornithine decarboxylase antizyme 1)

Identifier: GO:0045763
Synonyms: down regulation of amino acid metabolic process; down-regulation of amino acid metabolic process; downregulation of amino acid metabolic process; negative regulation of amino acid metabolism
Parent terms: is a regulation of amino acid metabolic process; is a negative regulation of metabolic process
Regulates: negatively regulates amino acid metabolic process
Child terms with annotated genes: negative regulation of arginine catabolic process (1); negative regulation of ornithine catabolic process (1); negative regulation of amino acid biosynthetic process (3)
